Relations of Homo sapiens ID2 in curated interaction databases, through Pathway Commons

ID2 interacts with ADD1 (HPRD) [PMID 10585876]; AFDN (IntAct/BioGRID) [PMID 28514442]; ANAPC1 (BioGRID) [PMID 35440621]; ANAPC5 (BioGRID) [PMID 35440621]; ASB4 (BioGRID) [PMID 24586788]; ASCL4 (IntAct/BioGRID) [PMID 32296183, 33961781]; BCAR1 (BioGRID) [PMID 10502414]; C1orf131 (IntAct/BioGRID) [PMID 28514442]; C22orf39 (IntAct/BioGRID) [PMID 32296183]; CCNDBP1 (IntAct) [PMID 22453338]; CDC27 (BioGRID) [PMID 35440621]; CDK1 (BioGRID) [PMID 35440621]; CDK2 (BioGRID/HPRD) [PMID 9029153, 9372912]; CFDP1 (IntAct/BioGRID) [PMID 28514442]; CLASP2 (IntAct/BioGRID) [PMID 28514442, 33961781]; DCAF4 (BioGRID) [PMID 30945288]; DIDO1 (IntAct/BioGRID) [PMID 28514442]; DST (BioGRID) [PMID 33961781]; DYRK1A (BioGRID) [PMID 26735018]; DYRK1B (BioGRID) [PMID 26735018]; E2F4 (BioGRID) [PMID 16776654]; EEF1A2 (BioGRID) [PMID 26735018]; ELK1 (HPRD) [PMID 10022839]; ELK3 (HPRD) [PMID 10022839]; ELK4 (HPRD) [PMID 10022839, 11134340].
ID2 interacts with ELOC (BioGRID) [PMID 26735018]; ELP4 (BioGRID) [PMID 26735018]; ENKD1 (IntAct/BioGRID) [PMID 32296183]; FANCL (IntAct/BioGRID) [PMID 32296183]; FGFR1 (IntAct) [PMID 32814053]; FNDC11 (IntAct/BioGRID) [PMID 32296183]; FRS3 (IntAct/BioGRID) [PMID 32296183]; FZR1 (BioGRID) [PMID 35440621]; GATA4 (BioGRID) [PMID 16556596]; GFUS (IntAct/BioGRID) [PMID 21988832]; HDGFL2 (IntAct/BioGRID) [PMID 28514442]; HES1 (HPRD) [PMID 11756408]; HLA-A (IntAct) [PMID 32814053]; HSPA1A (BioGRID) [PMID 26735018]; HSPA1B (BioGRID) [PMID 26735018]; HSPA1L (BioGRID) [PMID 26735018]; HSPA5 (IntAct/BioGRID) [PMID 21988832, 26735018]; HSPA7 (BioGRID) [PMID 26735018]; HSPA8 (BioGRID) [PMID 26735018]; HSPA9 (BioGRID) [PMID 26735018]; HTRA2 (IntAct) [PMID 32814053]; HTT (IntAct) [PMID 32814053]; ID4 (IntAct/BioGRID) [PMID 28514442, 33961781]; IFI16 (HPRD) [PMID 11940648]; KAT5 (IntAct) [PMID 32814053].
ID2 interacts with KDM1A (IntAct/BioGRID) [PMID 23455924]; KIF20B (IntAct/BioGRID) [PMID 28514442]; KLHL20 (IntAct/BioGRID) [PMID 28514442]; LMO3 (IntAct) [PMID 32814053]; LRIF1 (BioGRID/HPRD) [PMID 16169070]; MACF1 (IntAct/BioGRID) [PMID 28514442]; MAPK1 (IntAct/BioGRID) [PMID 18230642, 18624398]; MAPK3 (IntAct/BioGRID) [PMID 18230642, 18624398]; MAPK8 (BioGRID) [PMID 21988832]; MSC (BioGRID/HPRD) [PMID 11560778]; MSGN1 (IntAct/BioGRID) [PMID 32296183]; MYF5 (BioGRID/HPRD) [PMID 9242638]; MYF6 (HPRD) [PMID 9242638]; MYOD1 (BioGRID/HPRD) [PMID 1922066, 9242638, 10022839, 21209940]; MYOG (HPRD) [PMID 9242638]; NEDD9 (BioGRID/HPRD) [PMID 10502414]; NKX2-5 (BioGRID) [PMID 16556596]; NR0B2 (BioGRID) [PMID 14752053]; OLIG1 (BioGRID) [PMID 15280210]; OLIG2 (BioGRID) [PMID 15280210]; PAX2 (HPRD) [PMID 11134340]; PAX5 (HPRD) [PMID 11134340, 18197815]; PAX8 (HPRD) [PMID 11134340, 18437010]; PDLIM5 (IntAct/DIP) [PMID 16549780]; PHF3 (IntAct/BioGRID) [PMID 28514442, 33961781].
ID2 interacts with PICK1 (IntAct/BioGRID) [PMID 32296183]; PKD2 (IntAct) [PMID 16311606]; PPIA (IntAct) [PMID 32814053]; PPIB (IntAct) [PMID 32814053]; PPP1CA (HPRD) [PMID 17274640]; PRKCA (IntAct) [PMID 32814053]; PRMT5 (BioGRID) [PMID 26735018]; PRMT6 (IntAct/BioGRID) [PMID 23455924]; RABL6 (IntAct/BioGRID) [PMID 28514442]; RB1 (BioGRID/HPRD) [PMID 7926730, 8649364, 11034201]; RBL1 (BioGRID/HPRD) [PMID 8649364, 11034201]; RBL2 (BioGRID/HPRD) [PMID 8649364, 11034201, 16776654]; RBM27 (IntAct/BioGRID) [PMID 28514442]; RBM48 (IntAct/BioGRID/HPRD) [PMID 16169070]; RCBTB2 (IntAct/BioGRID) [PMID 28514442]; RHOU (BioGRID) [PMID 26598620]; RIF1 (IntAct) [PMID 16169070]; RIN3 (IntAct/BioGRID) [PMID 25814554]; RNF113A (BioGRID) [PMID 26735018]; RPS27A (DIP) [PMID 26388029]; SETDB1 (IntAct) [PMID 32814053]; SIN3A (BioGRID) [PMID 16776654]; SLTM (IntAct/BioGRID) [PMID 28514442]; SQSTM1 (BioGRID) [PMID 29079782]; SREBF1 (BioGRID) [PMID 10585876, 18796641].
ID2 interacts with STK38 (BioGRID) [PMID 26735018]; SUV39H1 (IntAct/BioGRID) [PMID 23455924]; SUV39H2 (IntAct/BioGRID) [PMID 23455924]; TARDBP (IntAct) [PMID 32814053]; TCF12 (IntAct/DIP/BioGRID/HPRD) [PMID 9242638, 16549780, 19321746, 26735018, 28514442, 33961781 and 1 more]; TCF3 (IntAct/DIP/BioGRID/HPRD) [PMID 1922066, 9242638, 10915743, 11591653, 19321746, 19417068 and 5 more]; TCF4 (IntAct/DIP/BioGRID/HPRD) [PMID 8576241, 9242638, 9584154, 11591653, 16549780, 25609649 and 2 more]; TCHP (IntAct/BioGRID) [PMID 32296183]; TNIP2 (BioGRID) [PMID 27609421]; TNS2 (IntAct/BioGRID) [PMID 25814554]; TUBA1B (BioGRID) [PMID 26735018]; TUBB (BioGRID) [PMID 26735018]; TUBB4B (BioGRID) [PMID 26735018]; UBA52 (DIP) [PMID 26388029]; UBB (DIP) [PMID 26388029]; UBC (IntAct/DIP) [PMID 26388029]; UBE2E1 (IntAct/BioGRID) [PMID 28514442]; UNC119 (IntAct/BioGRID/HPRD) [PMID 16169070]; USP1 (BioGRID) [PMID 21925315]; VHL (BioGRID) [PMID 26735018]; WBP11 (IntAct/BioGRID) [PMID 28514442]; YWHAG (IntAct) [PMID 32814053]; YY1 (IntAct/BioGRID) [PMID 28514442, 33961781]; ZGPAT (IntAct/BioGRID) [PMID 28514442].